Organism: Homo sapiens
Source: miEAA, miRTarBase mature

microRNAs (35):
- hsa-miR-548av-5p
- hsa-miR-559
- hsa-miR-548y
- hsa-miR-124-3p
- hsa-miR-6743-5p
- hsa-miR-8054
- hsa-miR-548ar-5p
- hsa-miR-548d-5p
- hsa-miR-548ay-5p
- hsa-miR-548au-5p
- hsa-miR-142-5p
- hsa-miR-548h-5p
- hsa-miR-548as-5p
- hsa-miR-5590-3p
- hsa-miR-548k
- hsa-miR-548ad-5p
- hsa-miR-548aq-5p
- hsa-miR-548ap-5p
- hsa-miR-548l
- hsa-miR-548bb-5p
- hsa-miR-548c-5p
- hsa-miR-548b-5p
- hsa-miR-548am-5p
- hsa-miR-3127-5p
- hsa-miR-4688
- hsa-miR-506-5p
- hsa-miR-548ak
- hsa-miR-548ae-5p
- hsa-miR-548i
- hsa-miR-548o-5p
- hsa-miR-548ab
- hsa-miR-548w
- hsa-miR-6798-5p
- hsa-miR-548j-5p
- hsa-miR-548a-5p

microRNA set: TPRA1
